transcription corepressor activity (GO:0003714)
Saccharomyces cerevisiae, YeastEnrichr library GO Molecular Function 2018

Set type: genes annotated to a Gene Ontology molecular function

Genes (23):
- BUR6 (negative cofactor 2 transcription regulator complex subunit BUR6)
- CRF1 (Crf1p)
- GOR1 (glyoxylate reductase)
- HIR1 (Hir1p)
- HIR2 (Hir2p)
- HIR3 (Hir3p)
- HMRA1 (Hmra1p)
- MED8 (RNA polymerase II mediator complex subunit MED8)
- NCB2 (negative cofactor 2 transcription regulator complex subunit NCB2)
- NUP159 (FG-nucleoporin NUP159)
- NUP42 (FG-nucleoporin NUP42)
- OPI1 (transcriptional regulator OPI1)
- PHO4 (phosphate-sensing transcription factor PHO4)
- RPD3 (histone deacetylase RPD3)
- SIF2 (Sif2p)
- SIN3 (transcriptional regulator SIN3)
- SRB7 (Srb7p)
- SWC4 (Swc4p)
- UME1 (Ume1p)
- WTM1 (transcriptional modulator)
- WTM2 (transcriptional modulator)
- YGL185C (putative hydroxyacid dehydrogenase)
- YPL113C (glyoxylate reductase)
